Organism: Mus musculus
Source: miEAA, GO Annotations indirect mature

microRNAs (1):
- mmu-miR-181a-5p

microRNA set: NK T cell lineage commitment (GO:0002364)
